# ribonucleoprotein complex assembly (GO:0022618)

Organism: Mus musculus
Source: miEAA, GO Annotations indirect mature

microRNAs (1):
- mmu-miR-340-5p
